Organism: Homo sapiens
Source: Probes & Drugs

Targets (5):
- AMPC: biochemical pActivity 4.7
- FFP: biochemical pActivity 4.75
- PTPN11 (protein tyrosine phosphatase non-receptor type 11): biochemical pActivity 4.95
- TSHR (thyroid stimulating hormone receptor): biochemical pActivity 5.3
- TGR: biochemical pActivity 4.35

Compound: WAY-625932
